# WNT Planar Cell Polarity (PCP) non-Canonical Signaling

Organism: Homo sapiens
Source: Enrichr library Elsevier Pathway Collection
Set type: genes taking part in a curated pathway
Resource: http://www.transgene.ru/disease-pathways/

Genes (23):
DAAM1 DVL1 DVL1P1 DVL3 FOS JUN MAP2K4 MAP2K7 MAP3K1 MAP3K11 MAPK10 MAPK8 MAPK9 PFN1 PRICKLE1 RAC1 RHOA ROCK2 ROR2 RYK WNT11 WNT4 WNT5A
